Organism: Homo sapiens
Source: miEAA, miRTarBase mature

microRNAs (2):
- hsa-miR-124-3p
- hsa-miR-522-3p

microRNA set: DENND2D
